midline
Drosophila melanogaster, FlyBase phenotype annotations (phenotypic class, or the anatomical structure affected)

Line that runs along the anterior-posterior axis of the body, dividing it into two bilaterally symmetric regions.

Identifier: FBbt:00111739
Parent terms: is a anatomical line; part of organism

Genes whose perturbation gives this phenotype (1):
- Graf (GTPase regulator associated with FAK): Graf<1> (adult stage) PMID:33892766; Graf<1> (adult stage, somatic clone) PMID:33892766
